Organism: Homo sapiens
Source: Human Phenotype Ontology gene annotations
Further genes annotated only to more specific terms: 1219

Genes with this phenotype in their diseases (2):
- B2M (beta-2-microglobulin): Variant ABeta2M amyloidosis (ORPHA:314652, occasional)
- NT5E (5'-nucleotidase ecto): Hereditary arterial and articular multiple calcification syndrome (ORPHA:289601, very frequent)

Phenotype: Abnormal vascular morphology
Identifier: HP:0025015
Parent terms: is a Abnormality of the vasculature; is a Abnormal cardiovascular system morphology
Child terms with annotated genes: Vascular granular osmiophilic material deposition (7); Abnormal gastrointestinal vascular morphology (8); Abnormal blood vessel morphology (1030); Abnormal cerebral vascular morphology (394); Abnormal lymphatic vessel morphology (18); Abnormal head blood vessel morphology (86); Abnormal neck blood vessel morphology (3)
